GO term: negative regulation of calcineurin-mediated signaling
Species: Aspergillus nidulans FGSC A4
Database: Gene Ontology annotations
Description: Any process that stops, prevents or reduces the frequency, rate or extent of calcineurin-mediated signaling.
Identifier: GO:0106057
Parent terms: is a negative regulation of calcium-mediated signaling; is a regulation of calcineurin-mediated signaling
Regulates: negatively regulates calcineurin-mediated signaling
Aspect: biological process
Evidence codes: IEA electronic annotation

Genes annotated directly (1):
- ANIA_03065 (calmodulin-dependent protein kinase cmkB): involved in, IEA
